Organism: Macaca mulatta
Source: Gene Ontology annotations
Aspect: biological process
Evidence codes: IBA biological aspect of ancestor; IDA direct assay; IEA electronic annotation; ISS sequence or structural similarity

Genes annotated directly (7):
- APOBEC3B (apolipoprotein B mRNA editing enzyme catalytic subunit 3B): involved in, IBA
- APOBEC3A (apolipoprotein B mRNA editing enzyme catalytic subunit 3A): involved in, IBA
- APOBEC3H (apolipoprotein B mRNA editing enzyme catalytic subunit 3H): involved in, IDA PMID:16571802; IDA PMID:21835787; IBA; IEA
- AICDA (activation induced cytidine deaminase): involved in, IBA
- INPP5K (inositol polyphosphate-5-phosphatase K): involved in, IEA
- APOBEC3G (apolipoprotein B mRNA editing enzyme catalytic subunit 3G): involved in, IDA PMID:21835787; IEA; IBA
- HMGA2 (high mobility group AT-hook 2): involved in, ISS

GO term: negative regulation of single stranded viral RNA replication via double stranded DNA intermediate
Any process that stops, prevents, or reduces the frequency, rate or extent of single stranded viral RNA replication via double stranded DNA intermediate.
Identifier: GO:0045869
Synonyms: down regulation of retroviral genome replication; down-regulation of retroviral genome replication; downregulation of retroviral genome replication; negative regulation of retroviral genome replication
Parent terms: is a negative regulation of viral genome replication; is a regulation of single stranded viral RNA replication via double stranded DNA intermediate; is a negative regulation of RNA biosynthetic process
Regulates: negatively regulates single stranded viral RNA replication via double stranded DNA intermediate
